# S-Adenosylmethionine

Organism: Homo sapiens
Source: Harmonizome dataset MW Enzyme Metabolite Associations
Set type: metabolite
Association: protein-metabolite associations from low-throughput or high-throughput metabolomics studies
Measurement: association by data aggregation

Genes (54):
- PRDM7 (PR/SET domain 7)
- CARM1 (coactivator associated arginine methyltransferase 1)
- KMT2C (lysine methyltransferase 2C)
- NNMT (nicotinamide N-methyltransferase)
- DNMT3A (DNA methyltransferase 3 alpha)
- DPH1 (diphthamide biosynthesis 1)
- SETDB2 (SET domain bifurcated histone lysine methyltransferase 2)
- PRMT1 (protein arginine methyltransferase 1)
- INMT (indolethylamine N-methyltransferase)
- SETDB1 (SET domain bifurcated histone lysine methyltransferase 1)
- TPMT (thiopurine S-methyltransferase)
- SETD7 (SET domain containing 7, histone lysine methyltransferase)
- RNMT (RNA guanine-7 methyltransferase)
- HNMT (histamine N-methyltransferase)
- DNMT3B (DNA methyltransferase 3 beta)
- NSD2 (nuclear receptor binding SET domain protein 2)
- MAT1A (methionine adenosyltransferase 1A)
- MUC1 (mucin 1, cell surface associated)
- EHMT1 (euchromatic histone lysine methyltransferase 1)
- MAT2B (methionine adenosyltransferase 2 non-catalytic beta subunit)
- NSD3 (nuclear receptor binding SET domain protein 3)
- EZH2 (enhancer of zeste 2 polycomb repressive complex 2 subunit)
- ASMT (acetylserotonin O-methyltransferase)
- SETD1A (SET domain containing 1A, histone lysine methyltransferase)
- EHMT2 (euchromatic histone lysine methyltransferase 2)
- KMT2E (lysine methyltransferase 2E (inactive))
- AMD1 (adenosylmethionine decarboxylase 1)
- COQ3 (coenzyme Q3, methyltransferase)
- PRMT7 (protein arginine methyltransferase 7)
- SMYD2 (SET and MYND domain containing 2)
- SETD2 (SET domain containing 2, histone lysine methyltransferase)
- PRDM9 (PR/SET domain 9)
- METTL6 (methyltransferase 6, tRNA N3-cytidine)
- DNMT1 (DNA methyltransferase 1)
- SMYD3 (SET and MYND domain containing 3)
- COQ5 (coenzyme Q5, methyltransferase)
- PNMT (phenylethanolamine N-methyltransferase)
- METTL3 (methyltransferase 3, N6-adenosine-methyltransferase complex catalytic subunit)
- PRMT6 (protein arginine methyltransferase 6)
- GAMT (guanidinoacetate N-methyltransferase)
- KMT2D (lysine methyltransferase 2D)
- PRMT5 (protein arginine methyltransferase 5)
- GNMT (glycine N-methyltransferase)
- PRMT3 (protein arginine methyltransferase 3)
- KMT2A (lysine methyltransferase 2A)
- DPH5 (diphthamide biosynthesis 5)
- SUV39H1 (SUV39H1 histone lysine methyltransferase)
- SUV39H2 (SUV39H2 histone lysine methyltransferase)
- MAT2A (methionine adenosyltransferase 2A)
- KMT5A (lysine methyltransferase 5A)
- SETD1B (SET domain containing 1B, histone lysine methyltransferase)
- KMT2B (lysine methyltransferase 2B)
- COMT (catechol-O-methyltransferase)
- NSD1 (nuclear receptor binding SET domain protein 1)

Link: https://www.kegg.jp/entry/C00019
